Organism: Homo sapiens
Source: GeneSigDB
Tissue: Lung
Study organism: Human
Platform: Agilent_HumanGenome
Source paper: PMID 20035825, Table31

Genes (34):
FOLR2 FOLH1 PPP1R14C PLA2G3 SERINC2 TMPRSS2 SPRR2D CYP2E1 SEMA6A HEMK1 ORAI2 PSORS1C2 DKKL1 HIF3A DMRTC1 TAS2R50 PNMA6B TCL1A CILP2 AQP10 DIPK2B IGSF11 CYP7A1 GYPC SMOC1
GIPR MUCL3 GINS4 UBXN7 CNGB1 RASAL3 CYP1A1 TTC21B ARHGAP35

Signature: Lung_Mikkonen10_38genes
Table 3. Genes differentially expressed by both T and Dex in A549 cells
